intellectual developmental disorder, X-linked, syndromic, Cabezas type
Homo sapiens, GenCC gene-disease validity submissions

Identifier: MONDO:0010306

Genes (1):
- CUL4B (cullin 4B): definitive (x-linked, ClinGen) PMID:17236139 PMID:17273978; strong (x-linked, Labcorp Genetics (formerly Invitae)) PMID:300304 PMID:17236139; supportive (x-linked, Orphanet) PMID:2000245 PMID:17236139; definitive (x-linked, G2P) PMID:17236139 PMID:17273978
